Relations of Homo sapiens RPL13AP3 in curated interaction databases, through Pathway Commons

RPL13AP3 interacts with ESR2 (IntAct) [PMID 21182203]; NEK4 (IntAct) [PMID 25798074].